microRNA set: Keratinization
Species: Homo sapiens
Database: miEAA, miRPathDB Reactome mature

microRNAs (1):
- hsa-miR-335-5p
